# Tangier disease

Organism: Caenorhabditis elegans
Source: Alliance of Genome Resources disease annotations
Evidence codes: IEA electronic annotation

A hypolipoproteinemia that is characterized by markedly reduced levels of plasma high density lipoproteins resulting in tissue accumulation of cholesterol esters and that has material basis in homozygous or compound heterozygous mutation in the ABCA1 gene on chromosome 9q31.

Associated genes (1):
- abt-2 (ABC transporter domain-containing protein): implicated via orthology, IEA based on ABCA1 (Hsa), Abca1 (Mmu)

Identifier: DOID:1388
Synonyms: A-alphalipoprotein neuropathies; A-alphalipoprotein Neuropathy; Alpha High Density Lipoprotein Deficiency Disease; analphalipoproteinemia; Analphalipoproteinemias; Cholesterol Thesaurismoses
Parent terms: is a polyneuropathy; is a Hypoalphalipoproteinemias
